blastocyst development (GO:0001824)
Mus musculus, miEAA, GO Annotations indirect mature

microRNAs (46):
- mmu-miR-3089-5p
- mmu-miR-29a-3p
- mmu-miR-470-5p
- mmu-miR-665-3p
- mmu-miR-669h-3p
- mmu-miR-3095-3p
- mmu-miR-206-3p
- mmu-miR-301b-3p
- mmu-let-7b-5p
- mmu-miR-679-5p
- mmu-miR-370-3p
- mmu-miR-141-3p
- mmu-miR-124-5p
- mmu-miR-1195
- mmu-miR-3961
- mmu-miR-590-3p
- mmu-miR-1a-3p
- mmu-miR-804
- mmu-miR-425-5p
- mmu-miR-544-3p
- mmu-miR-124-3p
- mmu-miR-200a-3p
- mmu-miR-26a-5p
- mmu-miR-758-3p
- mmu-miR-1199-5p
- mmu-miR-3069-3p
- mmu-miR-140-5p
- mmu-miR-375-3p
- mmu-miR-122-5p
- mmu-miR-340-5p
- mmu-miR-15a-5p
- mmu-miR-9-5p
- mmu-miR-541-5p
- mmu-miR-378a-3p
- mmu-miR-17-5p
- mmu-miR-29b-3p
- mmu-miR-1954
- mmu-miR-181a-5p
- mmu-miR-24-3p
- mmu-miR-297a-5p
- mmu-miR-292a-5p
- mmu-miR-873a-5p
- mmu-miR-21a-5p
- mmu-miR-669k-3p
- mmu-miR-346-5p
- mmu-miR-290a-5p
